leukemia
Homo sapiens, Enrichr library DisGeNET

Set type: genes associated with a disease
Resource: https://www.disgenet.org

Genes (1940):
AMN, JAK3, CALCA, GPHN, TRA, TBC1D9, RASSF6, RETNLB, TNFSF4, RASGRP1, INTU, DOCK2, GRB10, GSTK1, CIP2A, NCR3, CD40, DPP4, IGFBP7, IRAG1, DUSP7, EPS15, EEF1A2, CFB, TLR4,
APOF, DUSP16, CD47, BIRC2, ATP6AP1, FHIT, DNMT1, BLZF1, VTN, ZNF521, DIAPH1, NOS2, ADIPOQ, SFRP1, CDKN2B-AS1, EGR3, AFDN, MIR193A, LEP, HLA-C, PTPRO, PRKAR1A, PRKCB, KLF2, SCLY,
SON, ACTG1, KDM4C, HMGA2, UCP2, TPPP, ODC1, POLDIP2, RNPC3, CALM2, DAXX, PAFAH1B1, MUL1, NAIP, SPPL2A, MT-CO1, PLB1, ABO, TXN, PRKAB1, CXCR4, REG1A, HOXB7, RHEBP1, CASR,
TCL1B, BCL6, MYH14, PBX1, LONP1, A2ML1, SSTR4, EMB, RCAN1, TET1, CHD5, DLK1, GPR42, ZNF296, SSBP2, LBR, F3, HNRNPA1, CEBPA, CKS2, BCL3, CD14, PLEKHA5, TRE-TTC3-1, LDLR,
UBE2E2, ALDH1A1, BLNK, WRN, ASRGL1, CCNG2, AATF, CCNE1, DECR1, SYNE1, PWAR1, KIR2DS4, GFRA1, GORASP1, ACKR3, BCL2L10, CD36, SNORD14E, SRSF2, CTAG1B, RASGRF1, SETD1A, SELP, PPP2R5C, HERC5,
WASF1, TPMT, XPR1, CMPK2, HOXA4, FANCD2, CSF3, MAPK7, RAC1, MAL, PAK1, SPANXB1, SLC19A1, TNIP2, MPL, AKT1, SLC22A16, CD3D, LEPR, CYP3A4, SET, IL7, CSF3R, NUP98, MIP,
MAP3K7, CR1, BNIP3, POLD4, PHF6, CHEK1, FGFR4, LAG3, CDK5, NCKIPSD, B3GAT1, SMARCA1, PDGFRA, MIR222, TRBV20OR9-2, NF2, PTPA, DNAH8, THUMPD1, PTPRU, JAG2, GAS6, CALR, ARID1A, STAT5A,
RARA, SWAP70, CBL, DERL2, IFNA1, MATK, PAM, HEMGN, IL2RB, GDE1, EFS, ASNS, IL6, MYDGF, TGFA, BGLT3, SH2B3, GMPR2, RBMS3, CALM3, PLAT, HMMR, CEACAM3, CASP3, HOXA1,
NCOR1, APCDD1, BRS3, HOXA5, PSMA7, MIR370, STAT5B, PTK2B, PTPN13, RAMAC, GLIS2, MIR17HG, CD80, MTHFR, SETD2, SEPTIN9, PRKAA2, ERCC1, HCL2, MIR22, SRI, FRYL, MT-CYB, TMBIM6, PECAM1,
EDNRB, GPRC5A, DGUOK, APCS, HLA-DPB1, VPREB1, SLC22A4, TSPAN3, BMX, KLRF1, RASSF7, MIR3151, TLE1, CD79B, SENP1, MRGPRF, MSE, PIK3CA, MIR142, SLC12A9, SMAD7, CDC42, CD59, CBFA2T3, IFNG,
SCO2, SOCS1, MYCBP2, PDGFB, GFI1B, HOXA9, CYP1B1, KDM2B, SAMHD1, LMLN, HCFC1, PLK4, AKAP13, PLSCR1, PRB1, DLL4, MNDA, HOXA@, IGHV1-69, CFLAR, ACTB, NOTCH1, TLX3, CSF1R, BMI1,
HTN3, RUNX3, PI4K2B, HBE1, CDA, TNFRSF18, FCGR2B, APOBEC1, SETBP1, ISYNA1, FHL2, NR2F6, HOXA11, CRMP1, SEPTIN6, LIN28A, PIK3CB, ZNRD2, CEACAM5, HLA-DRB4, DNA2, TNK1, CCNA1, PKNOX1, LLGL1,
CD70, SPARC, MLLT10, BACH2, HOXB4, ASB2, DHODH, YY1, MICA, TNFSF13B, SLC35G1, SP100, LIF, PLCG1, APOE, FIM3, NFKB1, C3, DKK1, GAST, CXCL10, GRM3, CD40LG, EFNB1, DLEU2,
MAPK14, TCF3, GSTM1, CDKN2B, KDM3B, B4GALT1, CTSL, TOP2B, HMGB2, FGF1, NDC80, JDP2, CCNE2, CCR9, KLRC1, CD22, COMMD3-BMI1, CREB1, DDIT4, HFE, ACR, SKP2, PRKAA1, CNDP2, MST1R,
PRAM1, ALDH7A1, IGL, HBA1, SMARCA5, SLC25A16, ADA, PTPN6, ASCL2, KIR3DL2, CASP8, P2RY8, TLR2, TRPM7, FH, TOM1, ARID3A, EPHB4, GAS7, HDAC5, ZNF763, HMGB3, TNFRSF17, ERVK-22, YBX3,
EBI3, PCSK1, MTRR, PAX3, ACP1, APAF1, PDCD4, NR1I3, IGF2BP3, S100A4, CDKN1A, CD68, PRKCZ, GOLGA6A, FES, COX8A, ZHX2, LOC101060521, CTNND1, MED15, LETMD1, TFR2, AURKA, SCN4A, TGFBI,
COPS5, AP2A1, GSTP1, RARS1, TRBV16, MLF1, JMJD1C, VDR, PTPN11, RGCC, MDM4, CTSG, AR, APOBEC2, PDGFRB, TOP2A, TBCC, IFIT3, TGFB1, EPC2, LGALS1, MIR23A, CXXC4, APOBEC3B, JAK1,
BEX2, PIP4K2A, PACRG, ABCB4, IL6R, GNE, VEGFC, ITGB3, TARP, FANCG, MIR183, RUNX1, BUB1B, NME1, ROCK1, ROPN1L, ID3, NRP1, SLC3A2, STMN1, TPO, PSAT1, CFTR, CDC25C, SP1,
MRPL28, FOXP3, TCN2, RHOXF2, PRG4, DIPK2A, TMED2, H2AX, PPP1R1A, OPN1SW, NPY, HTT, LEPQTL1, SLC5A8, SLC2A4RG, GCLC, ZNF629, TNS1, PIK3R1, HLA-G, VHLL, CDH1, TLR9, GSK3B, CLEC11A,
GADD45GIP1, NOTCH3, SERP2, LOC390714, SEMG1, MMP7, ANXA8L1, DBA2, NBN, ASS1, TGFBR2, NTRK1, UNG, SWT1, CXCR3, CEBPZ, PF4, NR2F2, PEBP1, MEN1, PER1, CAMP, SELE, IL2RA, TRG,
COL17A1, FGFR3, RIN1, LATS2, F9, WNT5A, XIST, TRIM33, MIR29A, IMPA1, PLAGL2, SRPK2, KRT20, CD48, JAG1, CTF1, MMP9, PRKN, ZEB2, FAT1, FGFR1, CCKBR, EPO, THBS1, SLIT2,
CEMP1, RNF19A, RYK, ELL, PDC, AURKB, PDCD1, MGMT, ALPI, HBG1, DAP, TOP1, NAB1, DLL1, KIR3DL1, SMAD4, RAD52, NF1, BRIP1, CDK2, HSPB3, PTGS2, MDM2, TRIP11, CKB,
CAT, CASP10, FLVCR1, LOC105379528, TNFSF8, RALA, RXRA, CD72, ERCC5, MRE11, BPHL, NFKB2, PEDS1-UBE2V1, MAD1L1, DVL1, ANXA7, PTPRC, ZBTB16, PROM1, DNER, PTGIR, LIG4, KIR2DS5, SYK, LAT,
BRI3BP, MIR143, CNTF, PLAG1, LEF1, TCF4, COL18A1, NR5A2, SIGLEC1, TMED7, PCNA, CD46, SLC22A1, AQP8, CMD1B, SH3GL1, PTPN4, ID4, IGH, ROR1, BLM, RERE, JUN, FOS, MIR331,
IGHV3-69-1, TRB, RBM45, FANCC, LTA, AGFG2, TIE1, TAT, HMGB1P5, PENK, GPX3, CEP72, PTPRK, HAX1, IL15RA, DCK, BMP4, PADI4, HGF, AQP9, SOX11, NLRP2, RTEL1, IGFBP2, MERTK,
BAD, CHP1, KDM1A, HNF1A, TNFRSF9, DUOX2, XIAP, SH3BP4, LTK, RANGAP1, CALM1, PKLR, CHEK2, MIR150, GEM, PRL, TBPL1, JUND, FLT4, MBD2, ERVK-20, ALK, HSP90B2P, HSPBP1, PNO1,
DPY30, MIR155, CHIC2, GLO1, CCND2, SNAP91, CD79A, TNFRSF25, KMT2A, NAMPT, HPR, KAT5, SDC1, GNLY, TIAL1, CTBP2, IL1RN, CYBA, NYX, GJB7, TPT1, XPO1, TICAM2, SNORD14C, PIK3CD,
PAK3, ANXA8, HSF1, MYB, ST6GAL1, TNFRSF12A, ZMIZ1, SIRT7, CDK9, MCM3, ZNF331, IMP3, FPGS, ZNF384, WNT4, DUSP1, GGCT, CD55, TERT, MIR15A, PRKCD, TF, MBL2, HYCC1, FLT1,
HERPUD1, PLEKHB1, LRP1, DDIT3, BIRC5, NME2, CDX4, CXorf66, IL2, SOS1, SRA1, RBPJ, TSG101, VAV1, NOTCH4, TXNIP, LMO1, PDCD5, NFE2L2, MIR511, GRHPR, KDM6A, RUNX1T1, TRPV6, STAG2,
SPP1, RAG1, MIR429, WIF1, GPER1, GFI1, IFNA13, LAD1, TERF1, CDX2, LAMB3, REN, PSAP, CLEC2B, ATIC, ANK1, BEX1, MIR27A, TNFSF15, HMGCR, ATRX, QRSL1, NR1H2, ARID5B, STAT3,
MAK16, HMGA1, MSR1, ITIH4, CD28, YWHAE, CCNG1, EIF2AK2, CTNNB1, IER3, WNT7A, UBE2L6, MLH1, VPS51, HOXD3, HBA2, HLF, PBX3, PTX3, PTHLH, GJA1, GADD45A, SMARCA4, CYP1A1, MIR203A,
MAPRE2, ZNF44, EXT1, INTS3, MAPK3, CXCL12, CMPK1, IRF4, PCBP4, EPAS1, TRGC1, KDR, IGF2BP1, STC1, AXL, GAPDH, DUX4, PMS2, ALL1, ANXA2, CNTN2, JAM3, PAWR, SNORD15A, PLG,
AAAS, PIK3CG, DYNC2I2, EIF4E, MIR221, CSE1L, PDZD8, NEUROD1, IKBKG, PFDN5, MIR486-1, PCLAF, PRKG1, HMGB1, PHC2, MMP2, MRTFA, SIN3B, ARFRP1, HIC1, CCL2, LINC01194, TRIM13, GSN, ACD,
VIS1, HOXA7, IRAG2, PARP1, PAX5, NR2C2, ZNF253, CXCR6, EBF3, RAD51, PVR, AHR, ERVK-19, SRSF1, CREBBP, B4GALT5, NPM1, INVS, CLCN3, KLRC4-KLRK1, CSH2, A1CF, SMAD2, IL16, SSRP1,
NSD3, POTEF, PAEP, RAB8A, EMD, DLAT, ASPM, MLC1, CCL4, MAPK8, HLA-A, RPS27A, PSMD9, NGFR, WEE1, CDR3, ERVW-4, FOXM1, MYCN, MTOR, ALOX15, TEK, PIM3, ZFP36, DACT1,
EVPL, ULBP1, ITGA4, BCL2A1, RPLP0, ERVW-1, ERVK-6, HPGDS, FOXO3, IL10, PHF23, LXN, ZNF217, ILK, ID1, MIR126, CD177, CD2, WDR5, EZH2, FOLR1, LOC102724560, MIR21, PTBP1, TRDC,
HOXC5, FANCF, LYZ, IFNB1, NOX1, ARHGEF2, HOXD13, SLC9A1, FGF23, NT5C2, SOCS3, ROBO2, FNBP1, FANCE, STIL, RB1, TAL1, TFPI2, SMAD5, ALOX5, GSTO1, GCNT1, IL1B, CDKN2A, ZNF451,
CD6, MIR532, MSC, ZFYVE19, IFNA14, HLA-B, PRC1, LMO2, LINC01152, ME2, P2RX5, IL6ST, FIP1L1, XPC, IGF1R, MNX1, FANCL, GRIA3, ABCC3, IL7R, VPS37C, PIN1, NXT1, KLF4, KMT2E,
EXOSC5, CD200R1, HOXC4, HP, CCR5, PBK, F2RL3, DEK, HSD17B6, GATA4, BCAR1, SCD5, DGKA, SMYD5, CIB1, ERVK-18, ANKHD1, TES, GGH, ITGB2, OTUD4, TET2, MEIS1, RNF6, MIR196B,
TAC1, TNFRSF13B, BIRC3, S1PR5, PIK3R3, PIM1, TWIST2, TCL1A, RNU1-1, THPO, TSC1, ARHGAP26, HOXC10, NR0B2, ZBTB7A, POLR3E, SRC, A4GALT, CMTM5, TNFSF10, FLII, RBP2, GATA1, CCNB1, CXCR1,
ITGA6, TUBB4B, BCR, IRAIN, MT3, F2R, GLS, NR3C1, CD1D, PLN, EGFR, RPRM, ADM, VIP, RUNX2, CD34, MLLT1, LOC102723996, GLB1, CXCL8, BST2, MET, IL3RA, LTBR, FLG,
SEMA6A, CRK, FCGR2A, RARRES1, SLC25A21, PTP4A3, RITA1, IL15, IL33R, NOS1, ECI2, KIT, TRBC1, BRCA1, VIM2P, NRSN1, KAT6B, SLC2A1, TRIM32, ERVK-12, CFHR1, MIR638, MPG, HSPB1, BAP1,
PRRX1, HLA-DRB1, AFF4, EIF3A, TRIM35, CCL17, LPXN, SH2D1A, FEZ1, FCER2, ICOSLG, PSMB5, HES5, TRABD, MCM4, ABCC8, NOX4, TACR1, IAPP, ANG, PRDM2, TNFRSF11A, MARCHF7, CLLU1, ABCB1,
SNORD35B, HAL, SH3BP2, CEBPB, BCL2L11, HDAC1, DOT1L, CRYZ, MS4A1, KLRD1, IL4, RAB7B, P2RX7, ANGPT2, PIAS4, HOXB@, RAG2, CIAPIN1, MIR34C, FCGR2C, PTK7, CKS1B, B2M, NFYC, H4C16,
EPHB2, NSD1, BRAF, SIGLEC10, EIF4EBP1, ASAH1, OSCP1, CCR4, TP53INP1, ERBB4, TSGA10, RBFOX2, MXD1, PIM2, DOK2, MTX1, NT5E, TRIM5, SYT1, MME, MIR217, SIAH2, LGALS3, PIAS1, GRAP2,
DNAJC2, RIPK3, IGFBP3, MIR26B, TYR, EP300, ETS1, NUTM1, STAT1, LDB1, SOX4, KRT7, RPSA, UBE2V1, IFI27, MLLT6, TYK2, CSF2RB, ISG20, KMT2C, RAC2, ICAM1, GCLM, TRAF3, EZR,
ELANE, IL9, ALB, F7, LAMP1, AOX1, SGO1, SMC4, ACE, CAMLG, OPN1LW, FLI1, ST8SIA4, MRC1, FMNL1, BCL2L1, POGLUT1, MIR4739, MLVI4, TRIB1, LRPPRC, EPOR, CKS1BP7, PTBP3, PDIK1L,
MAGEA1, CYP2J2, AFF3, DVL2, TNFRSF10B, KITLG, PRF1, CDK7, BCL2, CLEC4D, CORO1A, JAK2, BRD4, NR2E1, TAF15, DUSP2, SFRP5, LCP1, TFAP2A, PARP4, THRB, CD82, KCNH3, IL1A, EPC1,
CBFA2T2, BDNF, SNORD14D, DCTN6, DROSHA, POLE4, HDAC9, VEGFD, EHMT1, DACH1, NCR1, IGF2BP2, CYB5R3, TRAF1, RNF20, FOXC1, DICER1, SRRM2, LIMS1, CD44, TP53, NPEPPS, IL18, SRPK1, CCL3,
FLT3, CD93, UGCG, TYRO3, NECTIN2, NFATC3, FMN2, ANXA1, HOXB3, CDK1, MAPK9, NCOA2, VEGFA, SACM1L, ATG5, ITGA2B, BAALC, HOXC6, HSD11B2, SLC26A4, ETS2, ADAR, E2F3, NGF, SERPINC1,
AIMP2, CXADRP1, FUS, ADAMTS13, PTGER4, EWSR1, FRA6F, LITAF, DLEU1, IL2RG, CDH13, TCHP, NRAS, CD8B, FBXW7, SIN3A, MEF2D, PTPN2, IL24, TAM, MAGED4B, PON1, TRIM25, MOGS, GPNMB,
CD33, ADORA2A, EDNRA, USP42, NRK, CD274, PDLIM5, L3MBTL1, PAG1, SIGLEC7, FSD1, SUB1, CCR7, ETV7, CAMK4, ERVK-11, WLS, ATXN1, IGHV1-12, FCGRT, CYP3A5, CES1, ATF7IP, TRDD3, LYL1,
PIMREG, TEAD1, RASA1, IGHM, NUMA1, ANKRD26, MIR122, CSNK2A3, ESPL1, ARHGAP24, LOC102723407, BATF2, DLD, ZNF300, WNK1, PDP1, PAX2, RELA, SCFV, KDM5B, CD38, ANGPTL1, SLFN11, INTS2, FRAT2,
DNMT3B, ADAMTS2, ACHE, HSPA9, AKR1B1, UHMK1, SMPD2, ABCC11, CSHL1, CTCF, CD1C, PGF, ATR, HOXB13, ABCC4, POLD1, PRMT5, TRDJ1, EIF6, USP1, EBF1, PRKDC, NUDCD1, KCNIP3, TNFRSF8,
DLX4, PARG, PDCD1LG2, PTCH1, SLCO6A1, CSRP2, PMEL, MOS, MLLT3, CASP9, RPS6KA3, CHGB, SEPTIN5, SFRP2, MAGT1, KIR2DL1, GATD3, PDCD2, ANP32B, PITX2, ABCC1, CDK4, RPN1, SLC29A2, FSD1L,
SF3B1, PHGDH, LIG3, TNFRSF10A, BPNT2, AFF1, PMAIP1, CSF2, MKRN2, APOBEC3C, LRSAM1, ZNF268, LOC102724594, ASH2L, TP73, ASPA, TNFSF13, TIAM1, MYH11, MYD88, HSPA4, LDHA, CD1A, CD86, ZC3H15,
AHSA1, ABCA1, VCP, SCGB3A1, BAG1, TRGV3, IGF2, PACSIN2, KDM5A, RIPK1, BCL2L2, SPI1, RAB7A, MUC1, IKZF3, SUMO1, ITGB1, TCF7L2, SSX1, RAB27A, POLA1, TNFAIP3, TESC, UHRF1, WWC1,
CD99, LCN2, RAF1, AKR1C3, HTC2, SELPLG, TLX1, BUB1, REPS1, IKZF2, CYBB, ADAM17, CD24, SIGLEC9, MSH3, ARID4A, LTB, HOXC11, SCT, EVI5, CD200, CXADR, ERF, TSLP, HDAC2,
NR4A3, GGT1, SERPINA6, BMP6, GRB2, HEXIM1, SMR3B, XRCC3, S100A9, FRZB, CD247, PPARG, KLF10, HMBS, MIR34B, NNAT, PKM, CASP5, TIMP2, INS, ATM, NAT1, PPBP, GPT, SCYL1,
BCL2L2-PABPN1, MSI2, TP53BP2, MIR125B2, DNTT, ABCG2, OSM, SMYD2, RASGRP4, ARHGEF12, ROBO4, C4BPA, CD151, SNF8, INPP4B, CCNA2, MIR125A, TEF, MEF2C, ACACA, CYLC1, CD8A, OPRK1, GABPA, TFRC,
SELL, SPG7, CIMAP2, TTC5, SMAD3, FANCA, FRA2H, RAB40B, RALGAPB, C19orf48P, PPIA, THOC5, HTN1, NR4A1, FXN, WT1, DOK1, PPP5C, PDLIM7, IL12B, DAPK1, SYNCRIP, ECD, INPP5D, ADRA1A,
MIR210, MSX1, CBX5, ARRB2, MAFB, THY1, LYN, SERPINA5, TERF2, IDH1, TPM3, CUX1, FUT1, LAIR1, ARHGDIB, MYC, SUV39H1, GATA3, GZMB, CBR1, TYMS, HIF1A, ULBP2, CD9, MAPK1,
ADRB2, NME2P1, HSPA1A, PRRT2, IL27, GSTT1, HRX, OLIG2, TREH, MIR17, CREBRF, TBX21, SPHK2, SNX2, DUOX1, RARG, NQO1, CCND1, MCL1, CDKN1B, IL17D, FGFR2, ASXL1, ATF5, APP,
KCNH2, NSD2, CCN2, GNB1, CHPT1, CD5, ASIP, HDAC6, IRF8, EIF4A2, TLE5, HIPK2, RPA2, NUCLEOLIN, PTPN12, MAP2K7, PLK1, TRIB2, GATD3B, TSC22D3, APOBEC3G, DCC, CNTNAP1, CPVL, CD27,
LAP, EBAG9, HSP90AA1, ERBB2, MIR16-1, MSH6, SFRP4, KLRK1, FGF4, BAX, PPIB, RNH1, CRLF2, MIR146A, GAL, ITGAL, NOD2, TXNRD1, SMCHD1, TTN, MACROD1, WNT3A, KRAS, FUT4, BCHE,
DDX43, SOX7, XRCC6P3, LAMC2, CCL18, IDH2, SEPTIN11, NR1I2, PLEK, TSC22D1, CBLL2, FCHSD2, SLC52A2, ADRA2B, IRF2, MAP2K1, WNT16, FANCB, ZEB2-AS1, ERCC2, NKAIN2, CYP2B6, ESR1, RAD50, MSH2,
HPRT1, WNT11, EAF1, RARB, FASLG, GYPA, CYP26A1, ABCB5, SLC25A3, S100A8, BCL10, ELP2, PSIP1, MIR128-1, SAI1, ZFP36L2, NFAT5, UQCRFS1, PLA2R1, SST, ETV6, HSP90AB1, WWOX, GUSB, FN1,
NOX5, ABL1, EIF2A, HMSD, APEX1, AHRR, MAPKAP1, CTAG1A, KAT6A, IDS, CYP2D6, MECOM, HMOX1, SPIB, ETV5, CAV1, CD52, ERG, IL18R1, PRMT1, TMED7-TICAM2, MZF1, PEDS1, NCAM1, SMPD3,
LINC00977, PDK1, LMNA, HDC, HRAS, BAG3, DDX4, HES1, XRCC1, CBFB, MIA, SOAT1, PML, ANPEP, HEY1, SNAP25, IL5, IGHE, SOX10, MVP, SIRT1, PYCARD, PTCH2, MOV10, COIL,
IKZF1, HSD17B7, DERL1, KLF1, CDCP1, NME4, DHDDS, SLC7A4, CD37, MT-CO2, RPS6KB1, EGR1, RREB1, BRD2, SNORD14B, BTK, AICDA, H1-0, EIF4A1, SLC6A2, CXCL9, ABL2, YAP1, ASPG, BTLA,
SLC46A1, CBS, HSPB2, TNF, MTTP, ZAP70, PRDM16, DDR1, MIR223, AHI1, IL3, RIT1, NCR2, FGF2, USP7, CCDC26, ATN1, ROS1, MAGED4, ABI1, MIR449A, FGF3, DHX32, IGHV3OR16-7, GSTA1,
RASSF10, POU5F1, WT1-AS, RIMS2, KCNA3, BRAP, BSG, TRIM21, CD19, RCC1, FGF6, HSPA5, SGSM3, RCBTB2, MPRIP, MIR29B2, TMEM132D, KLK3, ABCC6, BRCA2, NCF1, LPAR2, ZNF501, PRTN3, MPO,
ARR3, SBDS, MBL3P, SLC25A1, ERN1, RALBP1, TRPV5, EBP, NUDC, PMEPA1, BECN1, VIM, ARHGEF1, FAP, ZMYM2, DCLRE1C, SOCS2, IRF1, MIR29B1, NAT2, MEG3, IL11, CRP, CDK6, HSD17B13,
KRT19, HDAC7, THEMIS2, HRK, CTNNA1, IGF1, PSMB6, RBM6, ZNF569, G6PD, ERCC8, RFC1, MIR93, RNASE3, CDKN3, FRA7G, SLC25A20, RCBTB1, CD244, SOD1, WSB2, FUT3, SPAG9, KSR1, PARTICL,
BMAL1, MNAT1, RGPD2, APRT, NFATC2, ZNF436, PROS1, NANOG, SERPINB2, BCL11A, RBM15, CDKN1C, MAGEA3, PVT1, SPHK1, U2AF1, PRAME, PTEN, ADAM10, PCDH10, EIF5A, BCRP3, TALDO1, ITGAM, UCA1,
ANKS1B, OGG1, RET, MTCP1, DNMT3A, CSF1, CCND3, PWAR4, LIN28B, NEDD9, TNFSF18, DNASE1, ACTR1A, RUVBL2, SLC29A1, NUP214, EFNB2, FLT3LG, ROR2, MARCKSL1, PICALM, TRIB3, ITGB4, TCF7, PTPRA,
FCER1A, PRIMA1, PPP1R13L, MIR495, CEACAM6, SIVA1, HOXA10, ARL6IP5, SALL4, PPARA, BTG1, SMC2, ABCB6, BCL11B, GATA2, FAS, MYOD1, SKI, NCOA3, POU4F1, B4GALNT2, LIFR, PTAFR, PAX8, SPRED1,
TRD, USP22, CST3, MTR, CD3G, MIR155HG, LCK, ABCC2, CRKL, CNR2, NOTCH2, CLDN5, TELO2, PTGS1, DHFR
